microRNA set: epidermal lamellar body (GO:0097209)
Species: Mus musculus
Database: miEAA, GO Annotations indirect mature

microRNAs (1):
mmu-miR-382-5p
